Transcription factor: EGR1 (early growth response 1)
Species: Homo sapiens
Database: ChEA3 tissue library, brain
Content: genes co-expressed with the factor in samples of this tissue

Co-expressed genes (300):
FOS, PRELID3BP11, RP11-719K4.7, RP11-715L17.1, H3-3B, RP11-457I16.4, TOB1, FOSB, CDY7P, NDUFA12P1, CR392000.1, NLRP4, MCM2, RPS4XP18, KRT8P28, RP3-377O6.2, IGHV3-64, OR3B1P, PPP1R10P1, CCR2, ARRDC3, RP11-358N4.3, SLC10A2, CTD-2224J9.7, EGR2,
KYNUP2, SLAMF8, CTD-2651B20.4, DDX18P5, CTD-2278I10.6, CST5, MTND6P16, RPSAP59, SMC4P1, RP11-241M13.2, PHB1P4, OR10K1, PTGES3P5, RTP3, MIDEAS, MPHOSPH8, RP11-125F14.2, RP11-15B24.5, CIART, HMGN2P28, FBXL5, RP11-112J1.3, UBL5P2, GH1, KLF10,
MTX3, RPL21P28, SALL4P2, RPSAP37, ASCL4, AC104389.31, RPL23P4, NIP7P2, JUNB, DMRT3, KLF6, TUBBP9, FANCD2, OR1D2, CCN1, LECT2, OR4Q1P, CASP2, TATDN2P3, CTB-147N14.7, RP11-16E23.4, POM121C, CREB5, DEUP1, NR4A1,
COPS7B, FCRL3, DGCR5, NUCLEOLINP1, DPYSL2, HOXA11, SCAF11, DUXB, TTC39C, CKS2, MTF2, RBM23, OR2S2, HMGA2, CNOT6, FOXG1, FYB2, HSP90AA1, RTL10, DNAJB7, SRSF10, PRR13P2, INSL6, GRK7, UGT2B27P,
SOX9, USP3, XRRA1, C8orf33, DUSP1, TRA2A, MAPK1IP1L, RBM5, TUBA1A, MTND5P40, KIR3DX1, EYA3, TUBA3E, NR2E1, BTG2, SCGB1A1, RO60, EIF4EP1, SNRPCP4, NFIA, BZW2, NFIB, DDB2, AK4P2, PHIP,
AGKP1, HIGD1AP6, FBXO40, CNOT9, KLF4, CECR7, MMP9, ABC7-42404400C24.1, METTL17, SHISAL2A, DNAJB13, WTAP, PAPPA2, RP11-274B21.5, PADI6, IER2, PRH1, MXD1, RP11-163O19.11, G6PC1, BCL11A, RP11-45H22.1, MTPAP, NDUFB5P2, MED28P2,
HEY1, PTP4A1, TCTN1, PLCXD1, RP11-613C6.4, ZFP36L2, THRAP3, KLHL14, INO80D, AC008280.3, ST6GAL2, BNIP3P17, OR7E87P, SUPT16H, RP11-551L14.8, MCM3, OR5M3, JUN, TRIM26, ELL2P3, SOX17, HMGB2, EPHA1, OR2Y1, CALCP,
RPS2P45, RP11-738O11.13, PABPC1P3, TTC39DP, HSP90AB1, DDX43, IRF2BP2, LTK, MISFA, CABP4, TCIM, HAUS5, SLIRP-OT1, CLK1, USP4, CNOT2, TMEM252, MASP1, SFRP1, RP11-472F14.4, OCLN, SLC5A1, ZNF286B, GAPDHP67, PRMT5P1,
KCNMB1, GGNBP1, RP4-635E18.9, KANSL2, RSRC2, INSR, POGZ, AKAP13, IL2RA, ADNP, RP11-490K7.4, RP11-809N8.6, KLHL28, RPS20P15, SUMO2P12, CBX5, RP3-509L4.3, ZFP36, RP11-536C10.13, GTSF1, RP3-384D21.2, OR52B4, PTGFRN, EEF1DP5, EIF2S3,
TMEM236, RP11-274J7.3, RPL3, CDIN1, RP11-483K5.2, SPDYE9, SRARP, GLYATL1P2, GABPB2, MFAP2, LILRB4, RP1-76C18.1, AL365202.1, CLCN3P1, RP5-1025A1.2, STIL, SUZ12, SLC10A1, RP11-463C8.4, SPDYE11, PRPF3, FAM76A, SINHCAF, RBM4, XXBAC-BPGBPG34I8.1,
APEX1, RGS1, NOL4L, ARSD, PTPN7, SRSF3, PDP2, ZNF492, CTD-3236F5.1, RP11-393I2.2, HILPDA, ST8SIA6, CTC-830E23.1, SPDYE21, TRAFD1, DDX5, MRPL32, EXOC7P1, FGD2, RP11-78E6.1, CCDC127, H2AZP5, RP11-175B9.2, TFAP2C, UBE2G1,
C2orf68, MIMS1, COX6CP12, GLYATL1, NUAK2, OCLM, EZR, KIF4B, C8B, HJURP, CSNK1A1, COX6CP1, AC105402.3, CGA, ZNF433, RP11-288E14.2, MEP1B, WEE1, CLEC4C, HNRNPR, AC073150.6, CKS1BP5, SLCO4C1, EEF1A1P3, TYW5
